Organism: Mus musculus
Source: RegNetwork

Targets (382):
Pafah1b2, Tent5b, Klhdc2, Ap1g1, Eno2, Impdh1, Taf5l, Lrrc41, Acot11, Pitpnm2, Ypel4, Neo1, Rnf185, Pou2f2, Stx2, Pkdcc, Adam11, Rras, Szrd1, Mlec, Wdr48, Bcam, Plpbp, Igf2, Plk3,
Ttc7, Rpusd3, Aplp2, Dnmt3b, Mief1, Septin3, Zbtb43, Ip6k1, Galnt10, Fam78a, Nnat, Txnl1, Aym1, Capn5, Zswim9, Akt3, Phaf1, Ppp5c, Sema4c, Foxp3, Ammecr1l, Mras, Ss18l2, Dlx3, Dnajc13,
Selenow, Chpf, Mtss1, Sparc, Tfap4, Cbx6, Cops7b, Tbc1d10a, Blcap, Kdm3b, Ndor1, Hook2, Tpra1, Mypop, Cxcl14, Bpifb2, Ttpal, Gda, Tafa1, Cd79b, Clip3, Arhgap44, Pigo, Gpm6b, Lrrn2,
Rpp14, Fnbp1l, Pkn3, Map3k14, Stk40, Atp1a3, Lsamp, Tmem115, Chd3, Coro2b, Cd34, Smg7, Faah, Psmd11, Slc25a20, Slc35a2, Lman1l, Kirrel1, Trim46, Zcchc2, Tdrd9, Kdm5c, Esyt1, Fhip2b, Plagl2,
Kat6a, Nppb, Rhob, Emilin1, Gprc5c, Cxcl17, Sestd1, Xpo7, Hoxb6, Kif21b, Kcmf1, Lhx4, Ccn5, Fzd5, Sumo1, Nr1h2, Ajap1, Tmem220, Slc2a8, Grin2b, 5930403L14Rik, Dmwd, Adcy6, Nhsl2, Smurf1,
Plcb2, Smg6, Cyth3, Mcrs1, Actl6a, Tial1, Hes6, Diaph1, Tmem201, Clpsl2, Luzp1, Stat3, Skor1, Cd14, Ubl3, Rictor, Dcaf11, Srp68, Ccnt2, Il16, Zbtb34, Arhgap28, Zfp335, Gdpd5, Myo18a,
Diras2, Lbp, Asb11, Eda, Cops3, Nyap1, Taf15, Sema3f, Lasp1, Chkb, Sptb, Nt5dc3, Ing2, Dynlt1b, Mturn, Synpo, Tmem151a, Adgrb2, Prss44, Ptprf, Plxnb1, Tspan1, Arhgef12, Acp7, Ppp1r16b,
Rbms2, Ceacam14, Wnt8a, Rarb, Fam110a, Tmco5b, Lpo, Eif4ebp3, Onecut2, Synj1, Chpf2, Tor2a, Gdap1l1, Lrrc25, Frmd4a, Prr14l, Dtna, Tln1, Cd3e, Ankrd13c, Dmrtc1a, Scarf2, Tex264, Cdk9, Ccdc93,
Lrrc73, Penk, Ccdc136, Scn4b, Triqk, Agbl4, Chd4, Smarca4, Eeig1, Tet3, Snn, Arhgap1, Ttn, Magi1, Ttc28, Dock3, Ppp2r2a, Zfp512b, Arel1, Cds2, Fxyd7, Zfp629, Ing3, Arhgap39, Anks1,
Slc10a7, Egr3, Mmp3, Tent4b, Pias3, Mast2, Jph4, Homer3, Nppa, Phc2, Ptpn18, Csf1, Izumo1r, Mmp24, Rem2, Bcl7b, Ankrd40, Stc1, Cacna1g, Kif18b, Hsf4, Zfp865, Gtf2a1, Trafd1, Prima1,
Slc17a7, Plscr3, Cyb561d1, Tgfb3, Srsf10, St8sia3, Snta1, Cckbr, Pold4, Tpm2, Mvb12b, Ngf, Nab2, Dock7, 4930550C14Rik, Dpy30, Ppp1r10, Bbc3, Kdr, Mapk12, Hoxa1, Srf, Rhebl1, Gnao1, Gstcd,
Esrrg, Acad9, Obp2a, Snph, Taf1c, Akna, Cacnb3, Znfx1, Rtl6, Slc23a2, Ahnak, Stx5a, Fancl, Opn3, Cisd1, Agfg2, Strc, Mybphl, Adra2b, Tk2, Scarb2, Mfrp, Rela, Nus1, Dnmt3a,
Vmn2r-ps11, Iffo2, Rubcnl, Nrgn, Zmat3, Nlk, Cyth1, Tnnt3, Mtmr4, Lbh, Apbb3, Abi3, Pla2g4e, Tmem270, Wrnip1, Ptms, Spns3, Ncbp1, B4galt3, Fosb, Agbl5, Pim2, Fcgr2b, Grm4, Prkra,
Alx4, Sst, Pou2f3, Wap, Whrn, Pde1a, Gng2, Kcnj10, Bicd2, Gpr157, Pou3f1, Phgr1, Epb41, Sbk1, Arfgef2, Emx1, Ylpm1, Fbxw11, Hdac8, Abhd4, Gtpbp3, Slc25a45, Timm10, Arpc4, Plet1,
Nfyc, Zdhhc9, Plcb3, Tgfbr1, Mtf1, Hs6st2, Tnrc6b, Klhdc3, Flot2, Srgap3, Akt1s1, Dvl2, Abcc3, Cenpt, Ceacam13, Efnb1, Dpf2, Lrch4, Zfp276, Edf1, Syn2, Taf9b, Chst2, Tfap2c, Capza3,
Bhlha15, Dnm1, Abcc12, Tbl1xr1, Itsn1, Prkar2b, Atxn7l3

Regulator: mmu-miR-665-3p
